GO term: semaphorin receptor activity
Species: Rattus norvegicus
Database: Gene Ontology annotations
Description: Combining with a semaphorin, and transmitting the signal from one side of the membrane to the other to initiate a change in cell activity.
Identifier: GO:0017154
Parent terms: is a transmembrane signaling receptor activity
Aspect: molecular function
Evidence codes: IBA biological aspect of ancestor; IEA electronic annotation; IMP mutant phenotype; ISO sequence orthology; ISS sequence or structural similarity; TAS traceable author statement

Genes annotated directly (6):
- Met (MET proto-oncogene, receptor tyrosine kinase): enables, IEA
- Nrp1 (neuropilin 1): enables, IMP PMID:9288754; TAS PMID:9288754; IEA; IBA; 1 more
- Trem2 (triggering receptor expressed on myeloid cells 2): contributes to, IEA; ISO | enables, ISO
- Plxnc1 (plexin C1): enables, IEA
- Plxna1 (plexin A1): contributes to, ISO | enables, IEA; ISO
- Plxnb3 (plexin B3): enables, IEA; ISS; IBA; ISO

Genes annotated directly: enables, IEA; IBA; ISO (7):
Nrp2, Plxna2, Plxna3, Plxna4, Plxnb1, Plxnb2, Plxnd1
